microRNA set: Aldh1l2
Species: Mus musculus
Database: miEAA, miRTarBase mature

microRNAs (1):
- mmu-miR-664-3p
